# GO0015377 cation:chloride symporter activity

Organism: Mus musculus
Source: miEAA, miRWalk GO mature

microRNAs (6):
- mmu-miR-136-5p
- mmu-miR-15a-5p
- mmu-miR-24-3p
- mmu-miR-324-3p
- mmu-miR-7b-5p
- mmu-miR-9-5p
